ZOLOPERONE
Homo sapiens, Probes & Drugs

Targets (5):
- DRD1 (dopamine receptor D1): biochemical pActivity 6.6
- DRD2 (dopamine receptor D2): biochemical pActivity 6.6
- DRD3 (dopamine receptor D3): biochemical pActivity 6.6
- DRD4 (dopamine receptor D4): biochemical pActivity 6.6
- DRD5 (dopamine receptor D5): biochemical pActivity 6.6
